# MCF7 Unclassified Unclassified 30609389

Organism: Homo sapiens
Source: Enrichr library SubCell BarCode
Set type: proteins located in a subcellular compartment
Resource: http://www.subcellbarcode.org/

Genes (878):
A2M, ABLIM1, ABLIM3, ACAD11, ACE, ACOT13, ACOT2, ACSM3, ACTN1, ADAM11, ADAMTSL3, ADAT2, ADCK2, AFDN, AKIP1, ALG8, AMACR, AMBP, ANAPC7, ANKH, ANKRD24, ANKRD35, ANKRD42, ANXA9, APBA3,
APOE, AQP3, ARG1, ARHGAP33, ARHGAP42, ARHGAP45, ARHGEF26, ARHGEF4, ARL5B, ARMC5, ARMCX4, ARRDC1, ARRDC3, ARSB, ASTE1, ATF3, ATP23, ATP2B3, ATXN7L1, AUH, B4GALNT4, B4GALT2, BAD, BAG2, BANF1,
BBS10, BCL2L1, BCL2L11, BCL7C, BMAL1, BMP2K, BNIPL, BOK, BOLA3, BPIFA1, BRI3, BTBD1, BTBD3, BTD, C11orf24, C14orf39, C15orf61, C19orf33, C1D, C1orf56, C1QA, C2, C22orf39, C2orf68, C5AR2,
C5orf63, C6orf132, C8B, C8G, C8orf76, C8orf88, CA5B, CABLES1, CABLES2, CACFD1, CACNA1H, CAMTA1, CARD11, CASK, CASP14, CCDC158, CCDC61, CCDC74A, CCDC88A, CCDC9, CCNB2, CCND1, CCNF, CCNI, CCNL2,
CCSAP, CCSER2, CD14, CD5L, CD82, CDC14B, CDC23, CDC42SE2, CDH11, CDH9, CDK10, CDK17, CENPH, CENPM, CEP135, CEP152, CEP162, CEP19, CEP290, CEP72, CEP89, CERS4, CFAP410, CFAP97, CFHR1,
CGA, CHRAC1, CILK1, CKAP2, CLOCK, CLYBL, CMC4, CNEP1R1, CNOT1, CNOT10, CNOT11, CNOT2, CNOT6, CNOT6L, CNOT7, CNPY2, CNTROB, COA1, COCH, COL4A5, COL5A2, COQ10A, COQ4, COQ6, COQ9,
CORO2B, COX10, CPEB4, CPT1A, CRACDL, CRAT, CRB3, CREM, CRYBG1, CSRNP2, CTNND1, CTNND2, CTSC, CTSH, CTSK, CTSZ, CUL4B, CYB561A3, CYP24A1, CYSRT1, DAPK2, DCAF8L2, DCAKD, DCD, DCDC2,
DCLRE1B, DDX11, DDX6, DEAF1, DEDD2, DGUOK, DHRS4, DIRAS1, DKK1, DLG1, DLG2, DLG3, DMAC1, DMTF1, DNAAF3, DNAAF9, DNAH7, DNAJC28, DNASE1L2, DOLK, DPH3, DPP7, DRAM2, DSC2, DSC3,
DSG1, DSG2, DTNA, DTNB, DTX2, DUSP4, E2F7, ECHDC1, ECHDC3, ECI2, EEF1E1, EFCAB11, EFEMP1, EHBP1L1, EIF1AX, EIF1B, EIF4E3, EIF4ENIF1, ELF4, ELMO1, ELOVL7, EMC9, EOLA1, EP400P1, EPB41L1,
EPM2AIP1, ERAP1, ERBIN, ERO1A, ESR1, ESYT3, ETAA1, ETHE1, ETV3, EXO1, EXPH5, F10, F13B, F2, F9, FA2H, FAAH2, FAHD1, FAHD2B, FAM110C, FAM133B, FAM135A, FAN1, FANCC, FANCE,
FANCF, FARP2, FARSB, FAT3, FAU, FAXC, FBF1, FBN1, FBN2, FBXL12, FBXW4, FBXW7, FGA, FGB, FGFR1OP2, FGG, FIGNL1, FIRRM, FLG, FLG2, FLYWCH2, FMNL3, FNTB, FOXN3, FOXO6,
FPGS, FSTL3, FTL, FUCA1, FUCA2, FUNDC1, FUZ, FXYD3, FYRD1, G2E3, GADD45B, GALNT5, GANAB, GARRE1, GATD3, GATM, GDF15, GEMIN7, GEN1, GFRA3, GGH, GIPC2, GK, GLB1, GLB1L,
GLIS2, GLOD5, GLRX2, GLRX5, GLUD2, GOSR2, GOT2, GPA33, GPATCH2L, GPATCH3, GPNMB, GPR155, GPR176, GPRIN1, GPRIN3, GSC, GSDMA, GTF2A1, GTF2A2, H1-6, H3-5, H6PD, HDAC8, HDHD3, HDLBP,
HELQ, HERPUD2, HEXA, HFE, HINT2, HMBOX1, HMBS, HOXA4, HOXA5, HOXC6, HOXC8, HOXC9, HP, HR, HRNR, HSD11B2, HSF5, HSP90B1, HTRA2, IDUA, IER2, IFT20, IGHA1, IGHG1, IGHM,
IGKC, IL10RB, IL31RA, ISCA2, ISL2, ITGB1BP1, ITGB8, ITIH1, ITIH3, ITPKA, ITPRIPL2, JCAD, JOSD1, JTB, KANK1, KCNQ5, KDM4D, KIAA1217, KIF1C, KIF23, KIF2C, KIF9, KLF12, KLHDC3, KLHL12,
KLHL7, KLK6, KPRP, KRABD3, KRIT1, KRT1, KRT10, KRT12, KRT14, KRT15, KRT16, KRT17, KRT18, KRT19, KRT2, KRT20, KRT33B, KRT38, KRT4, KRT5, KRT6A, KRT6B, KRT7, KRT74, KRT75,
KRT77, KRT78, KRT79, KRT8, LAMTOR5, LAPTM4B, LDLRAP1, LETM2, LIMA1, LIN7A, LIN7B, LIPT2, LMF2, LPA, LSM2, LSM7, LYPD6, LYPD6B, LYRM4, LYZ, LZTS2, MAGI1, MAN2B1, MAN2B2, MANBA,
MAP3K1, MAP3K9, MARCKS, MARF1, MBD5, MCEE, MCM10, MCM8, MCOLN1, MECOM, MED11, MED18, MED26, MED27, MED30, MEGF6, MERTK, METAP1D, METRNL, MICALL2, MICU1, MIDN, MIEF2, MIER2, MIIP,
MIMS2, MIS12, MISP, MPLKIP, MPP7, MRPL10, MRPL33, MRPL4, MRPL51, MRPL58, MRPS18C, MSANTD3, MSI1, MSRB2, MT-ATP8, MT-ND1, MT-ND2, MT-ND6, MT2A, MTBP, MTERF3, MTHFD2, MTMR10, MTRF1, MUC20,
MYCBP2, MYH11, MYH6, MYO18A, MZF1, NAA38, NAA40, NAGLU, NAPA, NCAPG2, NCS1, NDC1, NDUFA13, NDUFAB1, NECTIN1, NEIL2, NEIL3, NEU1, NFASC, NFAT5, NFIB, NFIX, NGFR, NHLRC3, NICOL1,
NINL, NISCH, NKX3-2, NLK, NME4, NME6, NMNAT3, NOS1AP, NPC1L1, NPEPL1, NPHP4, NPTX2, NR4A2, NRAS, NRIP1, NRK, NRM, NSMCE1, NUCKS1, NUMBL, NUP188, NUP210L, NUP42, NUP58, NXPH4,
OAS1, OASL, ODF2, OIP5, OLFML3, OPA3, ORMDL1, OSGEPL1, OSR2, OTX1, OXCT1, OXLD1, OXSM, P3H3, PACSIN3, PALM3, PALS2, PAPSS1, PAQR4, PARD3B, PCDHB16, PCDHGA7, PCDHGA9, PCNT, PCYOX1L,
PDE12, PDHX, PDIA6, PDP2, PEDS1, PEX1, PEX11G, PEX12, PEX3, PGBD4, PGS1, PHF8, PHLDB2, PIAS1, PIAS2, PIMREG, PIP, PISD, PITX1, PITX2, PKD1, PKIA, PLA2G4E, PLBD1, PLCB4,
PLD3, PLEC, PLEKHA3, PLEKHA5, PLEKHA7, PLEKHG1, PLG, PLIN2, PLK1, PLK4, PLLP, PLOD2, PLTP, PNPLA2, PNRC1, POFUT1, POGLUT3, POLE3, POLR2I, PPA2, PPAN, PPDPF, PPIC, PPIP5K1, PPP1CC,
PPP1R26, PPP2R3C, PPT2, PRCP, PRDM4, PRDM5, PRELID1, PRELID3B, PRIM1, PRMT1, PRRG1, PRRG4, PSG9, PTBP3, PTMA, PTMS, PTP4A1, PTPN2, PTPN3, PTPN9, PUM1, PXMP4, PYURF, RAB11FIP5, RAB40B,
RAC3, RACGAP1, RAD17, RADIL, RALGPS1, RASA3, RASSF3, RASSF8, RAVER1, RBM23, RBM41, RC3H1, RFC3, RFC5, RFWD3, RFXANK, RFXAP, RHCG, RIBC2, RIC1, RIPK4, RIPPLY3, RNF10, RNF19B, RPH3AL,
RPL22L1, RPS6KA6, RPTOR, RPUSD3, RRAGC, RUBCN, RUFY2, RUNX1, S100A14, S100A7, S100A8, SACK1B, SAG, SAMD4A, SAMD4B, SARS2, SAV1, SBF1, SBF2, SBSN, SCPEP1, SCYL3, SDHAF1, SDHAF4, SDHC,
SEC11C, SEC23A, SEC61A1, SEC61A2, SEC61G, SEH1L, SELL, SEMA4F, SENP2, SERAC1, SERPINA1, SERPINA3, SERPINB12, SERPINB2, SERPINB3, SERPINF2, SETD6, SF3B3, SFT2D1, SH3RF2, SHH, SHLD2, SHOC2, SIGMAR1, SIMC1,
SIRAL2, SLAIN1, SLC25A38, SLC2A4RG, SLC30A4, SLC31A2, SLC35D2, SLC35E2B, SLC36A1, SLC37A3, SLC38A6, SLC39A9, SLC43A1, SLC45A3, SLC4A10, SLC4A8, SLC50A1, SLC52A2, SLC68A1, SLC75A1, SMAGP, SMIM1, SMIM13, SMIM20, SMPDL3A,
SMTN, SMTNL2, SNAPC5, SNX16, SNX21, SNX32, SNX7, SOCS1, SORCS1, SOWAHB, SPARCL1, SPATA13, SPATA18, SPATA7, SPG21, SPSB3, SPTB, SPTBN4, SRGAP2, SS18, STARD7, STK36, SUCLG1, SUPT3H, SUPT7L,
SYDE2, SYNE1, SYNE4, TAF6L, TAF9B, TBC1D12, TBX15, TBX2, TCEAL1, TCEAL3, TCF19, TCP11L2, TEAD2, TEAD3, TEAD4, TENT5A, TESC, TGFA, TGFB3, TIGD1, TIGD5, TIMM13, TIMM9, TIMP1, TIMP3,
TJP1, TK2, TLNRD1, TLR4, TMEM167A, TMEM183A, TMEM219, TMEM229B, TMEM231, TMEM242, TMEM258, TMEM268, TMEM35B, TMEM41B, TMEM45B, TMEM69, TMTC1, TOMM7, TP53RK, TPD52L2, TPP2, TRANK1, TRAPPC14, TRAPPC9, TRDMT1,
TRIM13, TRIM29, TRIM32, TRIM38, TRIM8, TRIT1, TRMT13, TRPT1, TSHZ1, TSSC4, TTC19, TTC8, TTLL9, TUBA8, TUBE1, TULP1, TUSC1, TUT4, TWNK, TXNRD2, UBE2E2, UBLCP1, UBTD1, UGT1A7, UNC5A,
UNK, USP6NL, UST, UTRN, VCF1, VDR, VILL, VIM, VPS41, VRK3, WDR11, WDR25, WDR48, WDR5B, WHR1, WTIP, XKR9, XRN1, ZBTB10, ZBTB37, ZBTB5, ZCCHC24, ZDHHC12, ZDHHC4, ZDHHC8,
ZFP36L1, ZKSCAN1, ZMAT5, ZNF160, ZNF202, ZNF219, ZNF224, ZNF317, ZNF319, ZNF419, ZNF431, ZNF45, ZNF544, ZNF566, ZNF576, ZNF589, ZNF620, ZNF681, ZNF692, ZNF696, ZNF701, ZNF772, ZNF791, ZNF813, ZNF816,
ZNF827, ZSWIM1, ZSWIM3
